septin ring organization
Macaca mulatta, Gene Ontology annotations

Control of the formation, spatial distribution, and breakdown of the septin ring.

Identifier: GO:0031106
Synonyms: septin ring organisation
Parent terms: is a septin cytoskeleton organization
Child terms with annotated genes: septin ring assembly (1)
Aspect: biological process
Evidence codes: IBA biological aspect of ancestor

Genes annotated directly (2):
- ANLN (anillin, actin binding protein): involved in, IBA
- RTKN (rhotekin): involved in, IBA

Further genes annotated to more specific terms (1):
SEPTIN12
